Gene set: PMC3470785-NIHMS377161-supplement-4.pdf-3-JRK JRK
Species: Homo sapiens
Database: Enrichr library Rummagene transcription factors
Study: PMC3470785
Set type: gene sets mined from supplementary tables of open-access papers
Resource: https://rummagene.com/

Genes (26):
MRPL48 MYO1A MBTPS1 KRT75 MPP3 KIF17 LGI1 MAP4K1 NFIX MMRN2 KIAA0319L MRGPRF NEK7 KISS1R NOL10 MBD3 MPZL1 NR1D2 MPST THOC7 LAX1 KCTD4 NFS1 DELE1 KCNK4
LAMB1
